Organism: Homo sapiens
Source: INOH, ConsensusPathDB

Genes (120):
- AGRN (agrin)
- APC (APC regulator of Wnt signaling pathway)
- AXIN1 (axin 1)
- AXIN2 (axin 2)
- BCL9 (BCL9 transcription coactivator)
- BTRC (beta-transducin repeat containing E3 ubiquitin protein ligase)
- CBY1 (chibby 1, beta catenin antagonist)
- CD44 (CD44 molecule (IN blood group))
- CREBBP (CREB binding lysine acetyltransferase)
- CSNK1E (casein kinase 1 epsilon)
- CTNNB1 (catenin beta 1)
- CTNNBIP1 (catenin beta interacting protein 1)
- CUL1 (cullin 1)
- DKK1 (dickkopf Wnt signaling pathway inhibitor 1)
- DKK2 (dickkopf Wnt signaling pathway inhibitor 2)
- DKK3 (dickkopf Wnt signaling pathway inhibitor 3)
- DKK4 (dickkopf Wnt signaling pathway inhibitor 4)
- DVL1 (dishevelled segment polarity protein 1)
- DVL1P1 (dishevelled segment polarity protein 1 pseudogene 1)
- DVL2 (dishevelled segment polarity protein 2)
- DVL3 (dishevelled segment polarity protein 3)
- EP300 (EP300 lysine acetyltransferase)
- FBXW7 (F-box and WD repeat domain containing 7)
- FRAT1 (FRAT regulator of Wnt signaling pathway 1)
- FRAT2 (FRAT regulator of Wnt signaling pathway 2)
- FRZB (frizzled related protein)
- FZD1 (frizzled class receptor 1)
- FZD10 (frizzled class receptor 10)
- FZD2 (frizzled class receptor 2)
- FZD3 (frizzled class receptor 3)
- FZD4 (frizzled class receptor 4)
- FZD5 (frizzled class receptor 5)
- FZD6 (frizzled class receptor 6)
- FZD7 (frizzled class receptor 7)
- FZD8 (frizzled class receptor 8)
- FZD9 (frizzled class receptor 9)
- GPC1 (glypican 1)
- GPC4 (glypican 4)
- GSK3B (glycogen synthase kinase 3 beta)
- HSPG2 (heparan sulfate proteoglycan 2)
- KREMEN1 (kringle containing transmembrane protein 1)
- KREMEN2 (kringle containing transmembrane protein 2)
- LEF1 (lymphoid enhancer binding factor 1)
- LRP5 (LDL receptor related protein 5)
- LRP6 (LDL receptor related protein 6)
- NLK (nemo like kinase)
- PSMA1 (proteasome 20S subunit alpha 1)
- PSMA2 (proteasome 20S subunit alpha 2)
- PSMA3 (proteasome 20S subunit alpha 3)
- PSMA4 (proteasome 20S subunit alpha 4)
- PSMA5 (proteasome 20S subunit alpha 5)
- PSMA6 (proteasome 20S subunit alpha 6)
- PSMA7 (proteasome 20S subunit alpha 7)
- PSMB1 (proteasome 20S subunit beta 1)
- PSMB10 (proteasome 20S subunit beta 10)
- PSMB2 (proteasome 20S subunit beta 2)
- PSMB3 (proteasome 20S subunit beta 3)
- PSMB4 (proteasome 20S subunit beta 4)
- PSMB5 (proteasome 20S subunit beta 5)
- PSMB6 (proteasome 20S subunit beta 6)
- PSMB7 (proteasome 20S subunit beta 7)
- PSMB8 (proteasome 20S subunit beta 8)
- PSMB9 (proteasome 20S subunit beta 9)
- PSMC1 (proteasome 26S subunit, ATPase 1)
- PSMC2 (proteasome 26S subunit, ATPase 2)
- PSMC3 (proteasome 26S subunit, ATPase 3)
- PSMC4 (proteasome 26S subunit, ATPase 4)
- PSMC5 (proteasome 26S subunit, ATPase 5)
- PSMD1 (proteasome 26S subunit, non-ATPase 1)
- PSMD10 (proteasome 26S subunit, non-ATPase 10)
- PSMD11 (proteasome 26S subunit, non-ATPase 11)
- PSMD12 (proteasome 26S subunit, non-ATPase 12)
- PSMD13 (proteasome 26S subunit, non-ATPase 13)
- PSMD2 (proteasome 26S subunit ubiquitin receptor, non-ATPase 2)
- PSMD3 (proteasome 26S subunit, non-ATPase 3)
- PSMD4 (proteasome 26S subunit ubiquitin receptor, non-ATPase 4)
- PSMD5 (proteasome 26S subunit, non-ATPase 5)
- PSMD6 (proteasome 26S subunit, non-ATPase 6)
- PSMD7 (proteasome 26S subunit, non-ATPase 7)
- PSMD8 (proteasome 26S subunit, non-ATPase 8)
- PSMD9 (proteasome 26S subunit, non-ATPase 9)
- PYGO1 (pygopus family PHD finger 1)
- PYGO2 (pygopus family PHD finger 2)
- SDC1 (syndecan 1)
- SDC2 (syndecan 2)
- SDC3 (syndecan 3)
- SDC4 (syndecan 4)
- SFRP2 (secreted frizzled related protein 2)
- SFRP4 (secreted frizzled related protein 4)
- SKP1 (S-phase kinase associated protein 1)
- SMAD4 (SMAD family member 4)
- SMARCA4 (SWI/SNF related BAF chromatin remodeling complex subunit ATPase 4)
- TCF7 (transcription factor 7)
- TCF7L1 (transcription factor 7 like 1)
- TCF7L2 (transcription factor 7 like 2)
- TLE1 (TLE family member 1, transcriptional corepressor)
- TLE2 (TLE family member 2, transcriptional corepressor)
- TLE3 (TLE family member 3, transcriptional corepressor)
- TLE4 (TLE family member 4, transcriptional corepressor)
- TPTEP2-CSNK1E (TPTEP2-CSNK1E readthrough)
- WIF1 (Wnt inhibitory factor 1)
- WNT1 (Wnt family member 1)
- WNT10A (Wnt family member 10A)
- WNT10B (Wnt family member 10B)
- WNT11 (Wnt family member 11)
- WNT16 (Wnt family member 16)
- WNT2 (Wnt family member 2)
- WNT2B (Wnt family member 2B)
- WNT3 (Wnt family member 3)
- WNT3A (Wnt family member 3A)
- WNT4 (Wnt family member 4)
- WNT5A (Wnt family member 5A)
- WNT5B (Wnt family member 5B)
- WNT6 (Wnt family member 6)
- WNT7A (Wnt family member 7A)
- WNT7B (Wnt family member 7B)
- WNT8A (Wnt family member 8A)
- WNT8B (Wnt family member 8B)
- WNT9A (Wnt family member 9A)
- WNT9B (Wnt family member 9B)

Pathway: Wnt Mammals
